Set: intracranial arterial disease
Species: Homo sapiens
Database: Harmonizome dataset DISEASES Text-mining Gene-Disease Association Evidence Scores
Set type: disease
Association: gene-disease associations from automated text-mining of biomedical literature
Measurement: association by text-mining

Genes (309):
MMD, APOE, NOTCH3, NOTCH4, BCHE, ADAMTS2, ACHE, MIXL1, ACTA2, CHAT, PHLDB2, RNF213, MTHFR, COLQ, OR2T12, MAPT, TREX1, PSEN1, ACE, NAA50, IDE, KCNJ13, APP, ECE2, PPP1R12A,
NF1, SOD2, AAK1, BDNF, ALB, TRIM65, XRCC6, FGF2, OR13J1, FABP3, TXNDC9, SST, IL1B, TIMP4, MMP2, SYP, MMP9, ZMYM5, CTPS1, ECI2, MBP, B4GALNT2, LMTK1, INS, F5,
PSEN2, IVD, NEFH, CRP, CLASP2, MAOB, PPAN, CHRM1, MAP2, TIMP2, NGF, S100B, GUCY1A1, CMC4, IL6, GPX5, GPX4, CST3, PCMTD1, GPX1, ENO2, BACE1, GSTO1, EDIL3, ZAP70,
NPS, RPGRIP1L, ECE1, LHFPL5, MIA3, AOC2, CHRNA4, SMUG1, CRABP1, PLAT, CAT, PCMT1, PROS1, PCNT, POFUT1, ANGPT4, CAMK2G, ACRV1, TTR, PLG, MMP3, JAG1, NOS3, AGER, KCNA6,
GAP43, GPS1, MTHFD1L, IGF1, NRGN, SULT2A1, CRH, PASK, PSRC1, TBX3, GUCA2A, COPS2, RETREG1, SERPINB1, CARD14, TGFB1, TF, SLC17A7, TNFRSF19, NINJ2, COL4A1, APOA1, EFNA3, PON1, CP,
FBXO44, RPTOR, GET1, SLC18A3, ITM2B, KLK6, NEFM, VEGFA, AGT, CRLF1, CDR2, AKR1D1, CAMK2A, PRRC2A, HCN1, DR1, SLC25A16, HTR1A, CA4, AIF1, CASP3, APOB, CYP46A1, YWHAG, SREBF2,
CYP2D7, DCX, C5AR2, SLC6A6, PEX14, CYP2D6, AOC3, GRIN1, PHF1, TIMP1, RNPEP, TNF, DBH, UBE2K, VWF, DCAF6, RBPJ, MAP4, GFAP, SERPINC1, RAI1, FTCD, MPIG6B, IMPA1, STK39,
PNKD, PENK, CHGA, F8, AKT1, COL14A1, MANF, TNFSF14, MT3, DECR1, CSMD1, HCN2, MLYCD, GSR, DLL1, SAMD11, MMP1, OCLN, KDR, ITGB2, BLMH, IL1A, SYK, LY96, HSPA4,
MRS2, LIMK1, TSPAN5, PIGZ, IQSEC1, ELN, SOX17, MFAP4, FOSB, AGMO, CCDC27, SRCAP, IL12A, AOPEP, KLF12, ARHGEF11, PKD1, COL3A1, STAM, FGF12, JDP2, CDKN2B, KLF15, SERPINA1, HSPG2,
PKD1P6, TFPI, PRDM6, COL1A2, FBN2, DAB2IP, ZFHX3, F11, LOX, TNFRSF13B, NTM, VCAN, MIR133B, F7, HDAC8, PGRMC1, ERCC6L, KLK5, KLK10, COPS3, CCN4, ACE2, SEPTIN4, NAA10, NGB,
KLF2, ZIC2, PANX1, BAD, COL6A2, CCL2, MMP12, PIGA, SGCE, KLK8, MYOCD, ADAMTS1, SAMHD1, FGD1, CES1, IL12B, COL1A1, TIMP3, AKAP10, CD68, SLC7A11, EDNRA, RICTOR, LPA, PDGFRB,
AAAS, CKB, GRAP, NOS2, SIX3, NFKB1, HTN3, PROM1, TGFBR1, S100A12, CALCA, NONO, PITX2, PRSS21, CST7, WNT1, HLA-C, CKM, PTTG1, PLIN2, MIR145, ACO2, FGF1, PPBP, CALCR,
IGF2R, ABCC6, RBBP8, CD34, PDGFB, SMARCA4, CREM, ADAMTS13, CFP
